Organism: Saccharomyces cerevisiae S288C
Source: Gene Ontology annotations
Aspect: molecular function
Evidence codes: EXP inferred from experiment; IBA biological aspect of ancestor; IDA direct assay; IEA electronic annotation

Genes annotated directly (2):
- LPL1 (putative hydrolase): enables, EXP PMID:25014274; IDA PMID:25014274; IBA; IEA
- PLB2: enables, IEA

GO term: phosphatidylethanolamine lysophospholipase A1 activity
Catalysis of the reaction: a 1-acyl-sn-glycero-3-phosphoethanolamine + H2O = sn-glycero-3-phosphoethanolamine + a fatty acid + H+.
Identifier: GO:0120559
Synonyms: phosphatidylethanolamine lysophospholipase A1-type activity
Parent terms: is a lysophospholipase A1 activity
